microRNA set: core promoter binding
Species: Homo sapiens
Database: miEAA, miRPathDB GO Molecular function mature

microRNAs (35):
hsa-miR-103a-3p, hsa-miR-107, hsa-miR-125a-5p, hsa-miR-125b-1-3p, hsa-miR-126-5p, hsa-miR-138-5p, hsa-miR-139-5p, hsa-miR-144-3p, hsa-miR-145-5p, hsa-miR-155-5p, hsa-miR-15a-5p, hsa-miR-181a-5p, hsa-miR-185-5p, hsa-miR-200a-3p, hsa-miR-200a-5p, hsa-miR-200b-5p, hsa-miR-214-3p, hsa-miR-222-3p, hsa-miR-223-3p, hsa-miR-25-3p, hsa-miR-29a-3p, hsa-miR-30c-5p, hsa-miR-30d-5p, hsa-miR-34a-5p, hsa-miR-34b-5p,
hsa-miR-378a-3p, hsa-miR-449a, hsa-miR-4699-3p, hsa-miR-4790-3p, hsa-miR-4799-5p, hsa-miR-605-5p, hsa-miR-615-3p, hsa-miR-654-3p, hsa-miR-671-5p, hsa-miR-92a-1-5p
